Gene list: HP_PARKINSONISM
Species: Homo sapiens
Database: MSigDB 2026.2.Hs, Human Phenotype Ontology
Description: Parkinsonism. Characteristic neurologic anomaly resulting from degeneration of dopamine-generating cells in the substantia nigra, a region of the midbrain, characterized clinically by shaking, rigidity, slowness of movement and difficulty with walking and gait. [https://orcid.org/0000-0002-0736-9199]
Exact source: HP:0001300

Members (158):
NOTCH3, DNAJC5, TRPM7, TMEM106B, PRNP, SQSTM1, COASY, ATP6AP2, FUS, CHCHD2, SPTLC1, BORCS8, UBQLN2, MYORG, TNR, SNCAIP, PANK2, DNAJC12, ATP13A2, NR4A2, IMPDH2, TH, POLG, JMJD1C, TK2,
CSF1R, JAM2, CHMP2B, MT-TT, FBXO7, TBP, ATXN8OS, PSAP, PSEN1, DNAJC13, PRKAR1B, PTS, FTL, TRMT2B, MAPT, COMT, CP, ERLIN1, PDGFRB, PRKRA, LYST, PLA2G6, PSEN2, SCN2A, CST3,
SNCA, MPO, CLN3, KCNN2, STUB1, HIVEP2, PPP2R2B, SLC30A10, JPH3, GABRG2, FMR1, MPV17, C19orf12, NAA60, TAF1, ACBD6, SNCB, PINK1, ATP7B, LRRK2, TREM2, XPR1, CBS, RAB39B, VPS13C,
SLC18A2, HIRA, ATP1A3, VCP, GCH1, UQCRC1, SEC24C, TBX1, SCN9A, WARS2, SYNE1, WDR45, KIF5A, TWNK, ATXN3, GP1BB, PRKN, UCHL1, SYNJ1, UBTF, TARDBP, TOMM40, PCBD1, VPS35, PARK7,
AOPEP, GABRA1, RRM1, DNAJC6, SLC9A6, ADH1C, GBA1, UFD1, ATN1, PCDH19, APOE, VPS13A, ALS2, ATXN2, EIF2AK2, ARVCF, SPTLC2, SLC20A2, EIF4G1, RAB32, SCN1B, SCARB2, SCN1A, TBK1, AFG3L2,
C9orf72, PDE10A, PTRHD1, SORD, EPG5, TSPOAP1, PDGFB, SORL1, SLC6A3, SIGMAR1, RREB1, PLAU, COQ2, CAT, GIGYF2, AP5Z1, CYP27A1, RNU2-2, TMEM240, SPG11, RRP12, TOP3A, DCTN1, FASTKD5, SLC39A14,
HTRA2, APP, CHCHD10, GNE, RAB3A, GRN, MECP2, PTPA
